# transcription elongation factor activity

Organism: Xenopus tropicalis
Source: Gene Ontology annotations
Aspect: molecular function
Evidence codes: IBA biological aspect of ancestor; IEA electronic annotation

A molecular function that stimulates the elongation properties of the RNA polymerase during the elongation phase of transcription. A subclass of transcription elongation factors enable the transition from transcription initiation to elongation, while another class rescue stalled RNA polymerases.

Genes annotated directly (1):
- polr2m (RNA polymerase II subunit M): enables, IEA

Genes annotated directly: enables, IBA (6):
- eaf1 (ELL associated factor 1)
- eaf2 (ELL associated factor 2)
- tcea1 (transcription elongation factor A (SII), 1)
- tcea3 (transcription elongation factor A (SII), 3)
- tceanc (transcription elongation factor A (SII) N-terminal and central domain containing)
- tefm (transcription elongation factor, mitochondrial)

Identifier: GO:0003711
Parent terms: is a transcription regulator activity
